MP:0002270 abnormal pulmonary alveolus morphology
Mus musculus, Enrichr library MGI Mammalian Phenotype 2017

Set type: genes associated with a phenotype

Genes (103):
- Abca1 (ATP-binding cassette, sub-family A member 1)
- Abca12 (ATP-binding cassette, sub-family A member 12)
- Abca3 (ATP-binding cassette, sub-family A member 3)
- Ada (adenosine deaminase)
- Adgrf5 (adhesion G protein-coupled receptor F5)
- Adra2b (adrenergic receptor, alpha 2b)
- Aff4 (AF4/FMR2 family, member 4)
- Apoe (apolipoprotein E)
- Asah1 (N-acylsphingosine amidohydrolase 1)
- Atp7a (ATPase, copper transporting, alpha polypeptide)
- B4galt1 (UDP-Gal:betaGlcNAc beta 1,4- galactosyltransferase, polypeptide 1)
- Bloc1s6 (biogenesis of lysosomal organelles complex-1, subunit 6, pallidin)
- Bmpr2 (bone morphogenetic protein receptor type 2)
- Cav2 (caveolin 2)
- Ccn2 (cellular communication network factor 2)
- Cebpa (CCAAT/enhancer binding protein alpha)
- Celsr3 (cadherin, EGF LAG seven-pass G-type receptor 3)
- Cftr (CF transmembrane conductance regulator)
- Cic (capicua transcriptional repressor)
- Cited2 (Cbp/p300-interacting transactivator, with Glu/Asp-rich carboxy-terminal domain, 2)
- Clic5 (chloride intracellular channel 5)
- Col2a1 (collagen, type II, alpha 1)
- Crb3 (crumbs family member 3)
- Crebbp (CREB binding protein)
- Csf2 (colony stimulating factor 2 (granulocyte-macrophage))
- Csf2rb (colony stimulating factor 2 receptor, beta, low-affinity (granulocyte-macrophage))
- Dhcr7 (7-dehydrocholesterol reductase)
- Dkc1 (dyskeratosis congenita 1, dyskerin)
- Dmrt2 (doublesex and mab-3 related transcription factor 2)
- Dok7 (docking protein 7)
- Dppa4 (developmental pluripotency associated 4)
- Edn2 (endothelin 2)
- Egfr (epidermal growth factor receptor)
- Esr2 (estrogen receptor 2 (beta))
- Fbln1 (fibulin 1)
- Fbln5 (fibulin 5)
- Fbn1 (fibrillin 1)
- Fendrr (Foxf1 adjacent non-coding developmental regulatory RNA)
- Fstl1 (follistatin-like 1)
- G3bp1 (G3BP stress granule assembly factor 1)
- Grb10 (growth factor receptor bound protein 10)
- Grem1 (gremlin 1, DAN family BMP antagonist)
- Hbegf (heparin-binding EGF-like growth factor)
- Hck (Hck proto-oncogene, Src family tyrosine kinase)
- Hey2 (hairy/enhancer-of-split related with YRPW motif 2)
- Hif3a (hypoxia inducible factor 3, alpha subunit)
- Hoxa5 (homeobox A5)
- Hs6st1 (heparan sulfate 6-O-sulfotransferase 1)
- Hsd11b1 (hydroxysteroid 11-beta dehydrogenase 1)
- Inpp5d (inositol polyphosphate-5-phosphatase D)
- Kl (klotho)
- Kmt5b (lysine methyltransferase 5B)
- Lfng (LFNG O-fucosylpeptide 3-beta-N-acetylglucosaminyltransferase)
- Lipa (lipase A, lysosomal acid type)
- Lmnb1 (lamin B1)
- Loxl3 (lysyl oxidase-like 3)
- Lpl (lipoprotein lipase)
- Ltbp4 (latent transforming growth factor beta binding protein 4)
- Lyz1 (lysozyme 1)
- Man1a2 (mannosidase, alpha, class 1A, member 2)
- Mapk8ip3 (mitogen-activated protein kinase 8 interacting protein 3)
- Meg3 (maternally expressed 3)
- Mex3c (mex3 RNA binding family member C)
- Mmp14 (matrix metallopeptidase 14 (membrane-inserted))
- Morf4l1 (mortality factor 4 like 1)
- Nabp2 (nucleic acid binding protein 2)
- Nedd4l (neural precursor cell expressed, developmentally down-regulated gene 4-like)
- Nos3 (nitric oxide synthase 3, endothelial cell)
- Nr3c1 (nuclear receptor subfamily 3, group C, member 1)
- Pax3 (paired box 3)
- Pdgfra (platelet derived growth factor receptor, alpha polypeptide)
- Pdpn (podoplanin)
- Pkdcc (protein kinase domain containing, cytoplasmic)
- Pla2g15 (phospholipase A2, group XV)
- Polb (polymerase (DNA directed), beta)
- Prdx6 (peroxiredoxin 6)
- Prop1 (paired like homeodomain factor 1)
- Ptger4 (prostaglandin E receptor 4 (subtype EP4))
- Raf1 (Raf1 proto-oncogene, serine/threonine kinase)
- Robo1 (roundabout guidance receptor 1)
- Ror2 (receptor tyrosine kinase-like orphan receptor 2)
- Ror1 (receptor tyrosine kinase-like orphan receptor 1)
- Rspo2 (R-spondin 2)
- Sftpb (surfactant associated protein B)
- Sftpc (surfactant associated protein C)
- Sftpd (surfactant associated protein D)
- Sgpl1 (sphingosine phosphate lyase 1)
- Slc27a4 (solute carrier family 27 (fatty acid transporter), member 4)
- Smpd1 (sphingomyelin phosphodiesterase 1, acid lysosomal)
- Smpd3 (sphingomyelin phosphodiesterase 3, neutral)
- Snx5 (sorting nexin 5)
- Sp3 (trans-acting transcription factor 3)
- Sp6 (trans-acting transcription factor 6)
- Ssr3 (signal sequence receptor, gamma)
- Tab1 (TGF-beta activated kinase 1/MAP3K7 binding protein 1)
- Tgfb3 (transforming growth factor, beta 3)
- Tie1 (tyrosine kinase with immunoglobulin-like and EGF-like domains 1)
- Timp3 (tissue inhibitor of metalloproteinase 3)
- Tlr4 (toll-like receptor 4)
- Tns3 (tensin 3)
- Trip11 (thyroid hormone receptor interactor 11)
- Trps1 (transcriptional repressor GATA binding 1)
- Xrcc2 (X-ray repair complementing 2)
